Organism: Homo sapiens
Source: Harmonizome dataset GO Biological Process Annotations 2015
Set type: biological process

Genes (7):
- HTR2A (5-hydroxytryptamine receptor 2A)
- P2RX3 (purinergic receptor P2X 3)
- KCNMA1 (potassium calcium-activated channel subfamily M alpha 1)
- P2RX2 (purinergic receptor P2X 2)
- CACNA1C (calcium voltage-gated channel subunit alpha1 C)
- TACR1 (tachykinin receptor 1)
- PLA2G6 (phospholipase A2 group VI)

Set: urinary bladder smooth muscle contraction
A process in which force is generated within smooth muscle tissue, resulting in a change in muscle geometry. This process occurs in the urinary bladder. Force generation involves a chemo-mechanical energy conversion step that is carried out by the actin/myosin complex activity, which generates force through ATP hydrolysis. The urinary bladder is a musculomembranous sac along the urinary tract. (Gene Ontology, GO_0014832)
Link: http://amigo.geneontology.org/amigo/term/GO:0014832
